Organism: Homo sapiens
Source: Harmonizome dataset CCLE Cell Line Gene Expression Profiles
Set type: cell line
Association: gene-cell line associations by differential expression of gene across cell lines
Measurement: gene expression by microarray

High expression (250):
STK16, USP1, TMEM8B, BCORL1, LINC00052, SOX17, MAML2, NTSR2, COLGALT2, NOG, ARPC5, LOC100130700, FXYD4, SPATA45, AGPS, HEY1, ZNF14, IDH1-AS1, RNF19A, C1orf21, CALR3, PDPR, KLHL10, KCNK17, ZNF621,
MIR1915HG, LOC100507468, DAAM2, GET3, PCGF5, ZNF57, ARID5B, RNASE1, BCL2L12, KANK4, ZNF460, FREM3, LOC400794, MAIP1, INSL3, RFPL3, HDAC8, AIFM1, BSG, FGFBP3, SPMIP2, PDE11A, LINC01816, FUZ, RSPH14,
ZNF253, ADAMTS9, BSN-DT, GSTA1, ANKFN1, ZNF490, ZNF217, HEXA-AS1, IRF3, EDDM3A, NFE2L2, SEZ6L2, NALF2, SNAPC2, RAD51B, TSACC, UQCC5, XPR1, HMOX1, PNMA8A, SKIDA1, HINT2, SEC14L4, C22orf46P, AP5M1,
RFPL2, LOC100130502, CIAO2B, LONP1, GDF9, ZNF304, INE1, OSBPL9, SLC38A4, EGR4, BPGM, GSTA3, GPR27, MSH4, FOXO1, ADAMTS9-AS1, DOCK7, NUDT9P1, FLJ30679, SYT2, LOC100507670, FKBP1A, MIR9-2HG, AFG1L, MOCS1,
SPATA8, TYW5, KLHL12, SLC41A1, MEIS3, ZNF81, C3orf18, NUMBL, PRDM10-DT, PALM3, ANKRD13B, RAD9B, MRPL11, TOGARAM2, JPH3, NTRK3, NEBL, ENTREP3, CKS2, TMEM150A, SGK1, SPMIP5, AACSP1, SPATS2L, GARIN5A,
ZNF619, RGL1, MAGEA11, PIP5K1A, ATCAY, C9orf43, TSSK4, CNIH4, GABRG3, LOC730101, LIAT1, OTX2-AS1, ZNF182, SLC25A45, KIF6, ZNF93, AKAP7, PPP1R10, ZNF669, IFT56, NPAS4, COLEC11, ARG2, KRR1, FAM53C,
RNF167, ASPNAT, LOC100272217, RAPGEF2, HEXIM2, DYNLL2, PJVK, SEC61A2, PFDN6, NDUFA11, KRT83, NPR2, EGR2, ARMC12, ARHGEF25, ATG9A, TUBBP5, AFF4, MRPL55, HYDIN, CDIPT, PM20D1, SDSL, ALLC, WDR83,
LOC100507564, SHBG, RPP30, SDE2, GALNT17, NFIB, LINC00494, OTX2, NIBAN1, H4C4, LRRN2, ANKRD1, AKT1S1, SLC25A44, STEEP1, EPB41L2, DUSP15, MED23, DLGAP1, RPP38, NAP1L2, SLC17A7, SIAE, STMN2, PHYH,
SLC25A5-AS1, LOC100289098, PTPN4, CYB5D1, NUDT10, ZRANB1, CFAP47, RNF25, GTF2A1, TTC13, EXOC8, GPR137, SLC9A6, CCSAP, MORF4L2, PLAC8L1, LOC100507501, SLC5A12, CCDC62, CILP2, SLC38A2, PRAME, TCEAL4, XKR4, SPRTN,
LOC284933, SERPINF1, RRAD, OTUD5, RND2, ZNF829, EDA, KCNG2, ADAM32, ZNF625, LOC100507634, CHIC1, LOC401052, LOC100129098, FKBP1B, PLCG1, AQP4-AS1, SLC9B1, HCN4, LGALS8-AS1, CFAP36, USP9X, COL26A1, POMGNT2, SYNE4

Low expression (128):
- SEC62 (SEC62 preprotein translocation factor)
- EIF2AK1 (eukaryotic translation initiation factor 2 alpha kinase 1)
- PDE12 (phosphodiesterase 12)
- GDI1 (GDP dissociation inhibitor 1)
- USP42 (ubiquitin specific peptidase 42)
- MAGEB18 (MAGE family member B18)
- PHACTR4 (phosphatase and actin regulator 4)
- PPIA (peptidylprolyl isomerase A)
- LANCL2 (LanC like glutathione S-transferase 2)
- FABP1 (fatty acid binding protein 1)
- EEF1AKMT1 (EEF1A lysine methyltransferase 1)
- ZMIZ2 (zinc finger MIZ-type containing 2)
- GBP6 (guanylate binding protein family member 6)
- SULT1E1 (sulfotransferase family 1E member 1)
- LMAN1 (lectin, mannose binding 1)
- DRAM2 (DNA damage regulated autophagy modulator 2)
- PCDH20 (protocadherin 20)
- H2AC16 (H2A clustered histone 16)
- RSRC1 (arginine and serine rich coiled-coil 1)
- MIOS (meiosis regulator for oocyte development)
- H2BC12 (H2B clustered histone 12)
- FASTKD3 (FASTK mitochondrial RNA regulator 3)
- PPP1CB (protein phosphatase 1 catalytic subunit beta)
- SLC10A7 (solute carrier family 10 member 7)
- BIRC6 (baculoviral IAP repeat containing 6)
- DNAJC21 (DnaJ heat shock protein family (Hsp40) member C21)
- RPS27L (ribosomal protein S27 like)
- RNF111 (ring finger protein 111)
- POLR1F (RNA polymerase I subunit F)
- POU2F3 (POU class 2 homeobox 3)
- SYT4 (synaptotagmin 4)
- SLMAP (sarcolemma associated protein)
- CNOT11 (CCR4-NOT transcription complex subunit 11)
- PTP4A2 (protein tyrosine phosphatase 4A2)
- CSTF2T (cleavage stimulation factor subunit 2 tau variant)
- TMEM106B (transmembrane protein 106B)
- SERPINB10 (serpin family B member 10)
- IFIH1 (interferon induced with helicase C domain 1)
- MARCHF6 (membrane associated ring-CH-type finger 6)
- DDX46 (DEAD-box helicase 46)
- UBE3A (ubiquitin protein ligase E3A)
- SMIM11 (small integral membrane protein 11)
- TRAT1 (T cell receptor associated transmembrane adaptor 1)
- IGF1R (insulin like growth factor 1 receptor)
- CCRL2 (C-C motif chemokine receptor like 2)
- AP2A2 (adaptor related protein complex 2 subunit alpha 2)
- PCDHB3 (protocadherin beta 3)
- PAQR3 (progestin and adipoQ receptor family member 3)
- HNRNPA2B1 (heterogeneous nuclear ribonucleoprotein A2/B1)
- DPP7 (dipeptidyl peptidase 7)
- H2AZ2 (H2A.Z variant histone 2)
- NUBPL (NUBP iron-sulfur cluster assembly factor, mitochondrial)
- SECISBP2 (SECIS binding protein 2)
- TMEM39B (transmembrane protein 39B)
- SETD6 (SET domain containing 6, protein lysine methyltransferase)
- KRTAP4-3 (keratin associated protein 4-3)
- LOC286177 (uncharacterized LOC286177)
- H4C13 (H4 clustered histone 13)
- SMURF1 (SMAD specific E3 ubiquitin protein ligase 1)
- CNMD (chondromodulin)
- GTF3C2 (general transcription factor IIIC subunit 2)
- TMEM101 (transmembrane protein 101)
- APOBEC3A (apolipoprotein B mRNA editing enzyme catalytic subunit 3A)
- METTL15 (methyltransferase 15, mitochondrial 12S rRNA N4-cytidine)
- MEIS2 (Meis homeobox 2)
- TRAF1 (TNF receptor associated factor 1)
- SUMO3 (small ubiquitin like modifier 3)
- CDK6 (cyclin dependent kinase 6)
- HUS1 (HUS1 checkpoint clamp component)
- MORC2 (MORC family CW-type zinc finger 2)
- TAPBP (TAP binding protein)
- ARAF (A-Raf proto-oncogene, serine/threonine kinase)
- CD47 (CD47 molecule)
- BRCC3 (BRCA1/BRCA2-containing complex subunit 3)
- PAPOLB (poly(A) polymerase beta)
- CHMP4B (charged multivesicular body protein 4B)
- EFR3A (EFR3 homolog A)
- IFNAR1 (interferon alpha and beta receptor subunit 1)
- CUL3 (cullin 3)
- LRRCC1 (leucine rich repeat and coiled-coil centrosomal protein 1)
- TFAP2B (transcription factor AP-2 beta)
- SPATA9 (spermatogenesis associated 9)
- DDX60L (DExD/H-box 60 like)
- PTH (parathyroid hormone)
- DPY19L1P1 (DPY19L1 pseudogene 1)
- CRYBA2 (crystallin beta A2)
- COA1 (cytochrome c oxidase assembly factor 1)
- OGDH (oxoglutarate dehydrogenase)
- ISG15 (ISG15 ubiquitin like modifier)
- LNPEP (leucyl and cystinyl aminopeptidase)
- CTTNBP2 (cortactin binding protein 2)
- ZNF280C (zinc finger protein 280C)
- CTAGE11P (CTAGE family member 11, pseudogene)
- MAFK (MAF bZIP transcription factor K)
- HYI (hydroxypyruvate isomerase (putative))
- PSMC2 (proteasome 26S subunit, ATPase 2)
- SIGIRR (single Ig and TIR domain containing)
- RABGGTA (Rab geranylgeranyltransferase subunit alpha)
- POLM (DNA polymerase mu)
- SMAP1 (small ArfGAP 1)
- LDAH (lipid droplet associated hydrolase)
- ANTXR2 (ANTXR cell adhesion molecule 2)
- TCF25 (TCF25 ribosome quality control complex subunit)
- PSMB8 (proteasome 20S subunit beta 8)
- BABAM2 (BRISC and BRCA1 A complex member 2)
- UGP2 (UDP-glucose pyrophosphorylase 2)
- HCG26 (HLA complex group 26)
- URGCP (upregulator of cell proliferation)
- FAM111A (FAM111 trypsin like peptidase A)
- SLC35H1 (solute carrier family 35 member H1)
- TMEM71 (transmembrane protein 71)
- TAPBPL (TAP binding protein like)
- NIPSNAP2 (nipsnap homolog 2)
- MRPL32 (mitochondrial ribosomal protein L32)
- TULP4 (TUB like protein 4)
- SHISAL2A (shisa like 2A)
- TRIM56 (tripartite motif containing 56)
- RBM3 (RNA binding motif protein 3)
- IGF2R (insulin like growth factor 2 receptor)
- RP9 (RP9 pre-mRNA splicing factor)
- CAMK2D (calcium/calmodulin dependent protein kinase II delta)
- PARP12 (poly(ADP-ribose) polymerase family member 12)
- THSD7A (thrombospondin type 1 domain containing 7A)
- FRK (fyn related Src family tyrosine kinase)
- SEPTIN9 (septin 9)
- ZNRF2 (zinc and ring finger 2)
- COXFA4 (cytochrome c oxidase associated subunit FA4)
- TSEN15 (tRNA splicing endonuclease subunit 15)

Gene list: EN
